microRNA set: branching involved in labyrinthine layer morphogenesis (GO:0060670)
Species: Rattus norvegicus
Database: miEAA, GO Annotations indirect mature

microRNAs (2):
rno-miR-19b-3p rno-miR-30c-1-3p
